# protein localization to centrosome (GO:0071539)

Organism: Mus musculus
Source: miEAA, GO Annotations indirect mature

microRNAs (66):
mmu-miR-101a-3p, mmu-miR-101b-3p, mmu-miR-10a-5p, mmu-miR-10b-5p, mmu-miR-1187, mmu-miR-1198-5p, mmu-miR-124-3p, mmu-miR-129-1-3p, mmu-miR-129-2-3p, mmu-miR-144-3p, mmu-miR-181a-5p, mmu-miR-184-3p, mmu-miR-1943-5p, mmu-miR-1946a, mmu-miR-1946b, mmu-miR-1b-5p, mmu-miR-223-3p, mmu-miR-26a-5p, mmu-miR-297b-3p, mmu-miR-298-5p, mmu-miR-3067-5p, mmu-miR-30e-5p, mmu-miR-329-3p, mmu-miR-342-3p, mmu-miR-34a-5p,
mmu-miR-34b-5p, mmu-miR-34c-5p, mmu-miR-362-3p, mmu-miR-363-5p, mmu-miR-374c-5p, mmu-miR-377-3p, mmu-miR-425-5p, mmu-miR-449a-5p, mmu-miR-449b, mmu-miR-449c-5p, mmu-miR-466a-3p, mmu-miR-466a-5p, mmu-miR-466b-3p, mmu-miR-466c-3p, mmu-miR-466d-3p, mmu-miR-466d-5p, mmu-miR-466e-3p, mmu-miR-466e-5p, mmu-miR-466f-3p, mmu-miR-466i-3p, mmu-miR-466i-5p, mmu-miR-466k, mmu-miR-466l-5p, mmu-miR-466m-3p, mmu-miR-466n-5p,
mmu-miR-466o-3p, mmu-miR-466p-3p, mmu-miR-466p-5p, mmu-miR-466q, mmu-miR-467f, mmu-miR-467g, mmu-miR-511-3p, mmu-miR-5125, mmu-miR-541-5p, mmu-miR-546, mmu-miR-667-3p, mmu-miR-669c-3p, mmu-miR-709, mmu-miR-7b-5p, mmu-miR-875-5p, mmu-miR-883a-5p
